Curated Gene Ontology annotations of one organism
Evidence codes: ISS sequence or structural similarity

extracellular region (cellular component, GO:0005576)
- Q2YHF2 (Genome polyprotein): located in, ISS

host cell cytoplasm (cellular component, GO:0030430)
- Q2YHF2: located in, ISS

host cell endoplasmic reticulum membrane (cellular component, GO:0044167)
- Q2YHF2: located in, ISS

host cell mitochondrion (cellular component, GO:0033650)
- Q2YHF2: located in, ISS

host cell nucleus (cellular component, GO:0042025)
- Q2YHF2: located in, ISS

virion membrane (cellular component, GO:0055036)
- Q2YHF2: located in, ISS

symbiont-mediated activation of host autophagy (biological process, GO:0039520)
- Q2YHF2: involved in, ISS

Organism: Dengue virus 4 Thailand/0476/1997
